# histone H3K14 ubiquitin ligase activity

Organism: Mus musculus
Source: Gene Ontology annotations
Aspect: molecular function
Evidence codes: IDA direct assay; IEA electronic annotation; IMP mutant phenotype; ISO sequence orthology; ISS sequence or structural similarity

Catalysis of the transfer of a ubiquitin molecule to histone 3 at the lysine-14 residue.

Genes annotated directly (3):
- Uhrf1 (ubiquitin-like, containing PHD and RING finger domains, 1): enables, IDA (part of protein localization to chromatin) PMID:29053958; ISS; IEA; ISO
- G2e3 (G2/M-phase specific E3 ubiquitin ligase): enables, ISS; IEA; ISO
- Phf7 (PHD finger protein 7): enables, IMP PMID:32726616

Identifier: GO:0140851
Synonyms: histone H3-K14 ubiquitin ligase activity; histone ubiquitin ligase activity (H3-K14 specific)
Parent terms: is a histone H3 ubiquitin ligase activity
